positive regulation of mast cell activation
Homo sapiens, Harmonizome dataset GO Biological Process Annotations 2015

Any process that activates or increases the frequency, rate, or extent of mast cell activation. (Gene Ontology, GO_0033005)

Link: http://amigo.geneontology.org/amigo/term/GO:0033005
Set type: biological process

Genes (15):
ADORA2B, ADORA3, CD226, CRHR1, FCER1A, FCER1G, FGR, GAB2, IL13, MS4A2, NECTIN2, SNX4, SYK, VAMP7, VAMP8
